deoxyribonucleoside monophosphate catabolic process
Xenopus laevis, Gene Ontology annotations

The chemical reactions and pathways resulting in the breakdown of a deoxyribonucleoside monophosphate, a compound consisting of a nucleobase linked to a deoxyribose sugar esterified with phosphate on the sugar.

Identifier: GO:0009159
Synonyms: deoxyribonucleoside monophosphate breakdown; deoxyribonucleoside monophosphate catabolism; deoxyribonucleoside monophosphate degradation
Parent terms: is a nucleoside monophosphate catabolic process
Aspect: biological process
Evidence codes: IEA electronic annotation

Genes annotated directly (1):
- hddc2.L (HD domain containing 2 L homeolog): acts upstream of or within, IEA
